# microtubule plus-end binding

Organism: Canis lupus familiaris
Source: Gene Ontology annotations
Aspect: molecular function
Evidence codes: IBA biological aspect of ancestor; IEA electronic annotation

Binding to the plus end of a microtubule.

Genes annotated directly (2):
- A0A8I3P3I5: enables, IBA
- A0A8I3MRE1: enables, IBA

Genes annotated directly: enables, IEA (6):
APC, CKAP5, KIF18A, KIF2C, NUMA1, TBCB

Genes annotated directly: enables, IBA; IEA (10):
- MAPRE1 (microtubule associated protein RP/EB family member 1)
- CLIP2 (CAP-Gly domain containing linker protein 2)
- A0A8I3MHE3
- A0A8I3NPG2
- LOC100682736 (microtubule-associated protein RP/EB family member 1-like)
- LOC102152698 (microtubule-associated protein RP/EB family member 1-like)
- CLIP4 (CAP-Gly domain containing linker protein family member 4)
- MAPRE3 (microtubule associated protein RP/EB family member 3)
- CLIP1 (CAP-Gly domain containing linker protein 1)
- CLIP3 (CAP-Gly domain containing linker protein 3)

Identifier: GO:0051010
Parent terms: is a microtubule binding
